# AUCACUA

Organism: Mus musculus
Source: miEAA, miRBase Seed family mature

microRNAs (2):
- mmu-miR-34b-3p
- mmu-miR-34c-3p
